Compound: NSC641396
Species: Homo sapiens
Database: Probes & Drugs

Targets (13):
- IDO1 (indoleamine 2,3-dioxygenase 1): biochemical pActivity 4.59
- NPSR1 (neuropeptide S receptor 1): biochemical pActivity 5.2
- PKM (pyruvate kinase M1/2): biochemical pActivity 5.55
- FFP: biochemical pActivity 5.65
- ALDH1A1 (aldehyde dehydrogenase 1 family member A1): biochemical pActivity 6.55
- TGR: biochemical pActivity 5.9
- MAPT (microtubule associated protein tau): biochemical pActivity 5.3
- FBXO3 (F-box protein 3): biochemical pActivity 5.4
- MCL1 (MCL1 apoptosis regulator, BCL2 family member): biochemical pActivity 6.02
- MAPK1 (mitogen-activated protein kinase 1): biochemical pActivity 4.5
- PHKA2 (phosphorylase kinase regulatory subunit alpha 2): biochemical pActivity 5.1
- APAF1 (apoptotic peptidase activating factor 1): biochemical pActivity 4.71
- RORC (RAR related orphan receptor C): biochemical pActivity 4.78
